Organism: Saccharomyces cerevisiae S288C
Source: Alliance of Genome Resources disease annotations
Evidence codes: IEA electronic annotation

Associated genes (1):
- LHS1 (Hsp70 family chaperone LHS1): implicated via orthology, IEA based on HYOU1 (Hsa)

Disease: immunodeficiency 59
A B cell and dendritic cell deficiency characterized by granulocytopenia, B-cell and dentritic cell deficiency, recurrent septic infections of the respiratory tract, skin, and mucous membranes, and stress-induced hypoglycemia that has material basis in homozygous or compound heterozygous mutation in the HYOU1 gene on chromosome 11q23.3.
Identifier: DOID:0111974
Synonyms: granulocytopenia with immunoglobin abnormality; granulocytopenia with immunoglobulin abnormality; HYOU1-RELATED CONDITION; IMD59; immunodeficiency 59 and hypoglycemia
Parent terms: is a autosomal recessive disease; is a B cell and dendritic cell deficiency; is a agranulocytosis; is a agammaglobulinemia
